msln
Homo sapiens, Harmonizome dataset GeneRIF Biological Term Annotations

mesothelin. This gene encodes a precursor protein that is cleaved into two products, megakaryocyte potentiating factor and mesothelin. Megakaryocyte potentiation factor functions as a cytokine that can stimulate colony formation in bone marrow megakaryocytes. Mesothelian is a glycosylphosphatidylinositol-anchored cell-surface protein that may function as a cell adhesion protein. This protein is overexpressed in epithelial mesotheliomas, ovarian cancers and in specific squamous cell carcinomas. Alternative splicing results in multiple transcript variants.[provided by RefSeq, Apr 2010] (NCBI Entrez Gene Database, 10232)

Set type: biological term
Association: gene-biological term associations from literature-supported statements describing functions of genes
Measurement: association by literature curation

Genes (8):
MSLN, UPK3B, MAPK1, MMP7, LRRN4, MAPK3, MUC1, IGFBP2
